Organism: Mus musculus (genes given as human orthologs)
Source: Harmonizome dataset MPO Gene-Phenotype Associations
Set type: phenotype
Association: gene-phenotype associations from phenotyping studies of knockout mice
Measurement: association by various assays depending on phenotype

Genes (22):
- RAB27A (RAB27A, member RAS oncogene family)
- NFE2L2 (NFE2 like bZIP transcription factor 2)
- GPRC5C (G protein-coupled receptor class C group 5 member C)
- SEPTIN8 (septin 8)
- WHRN (whirlin)
- BCR (BCR activator of RhoGEF and GTPase)
- SLC5A10 (solute carrier family 5 member 10)
- UACA (uveal autoantigen with coiled-coil domains and ankyrin repeats)
- UNC93B1 (unc-93B1 regulator of TLR signaling)
- LYZ (lysozyme)
- SLC1A3 (solute carrier family 1 member 3)
- PFKM (phosphofructokinase, muscle)
- SLC1A1 (solute carrier family 1 member 1)
- BBS4 (Bardet-Biedl syndrome 4)
- PRF1 (perforin 1)
- ELK4 (ETS transcription factor ELK4)
- STX11 (syntaxin 11)
- PILRA (paired immunoglobin like type 2 receptor alpha)
- HYAL2 (hyaluronidase 2)
- FPGS (folylpolyglutamate synthase)
- PRDX1 (peroxiredoxin 1)
- RNF7 (ring finger protein 7)

Set: increased lactate dehydrogenase level
elevated level of the tetrameric enzyme that, along with the coenzyme NAD+, catalyzes the interconversion of lactate and pyruvate (Mammalian Phenotype Ontology, MP_0002944)
Link: http://www.informatics.jax.org/searches/Phat.cgi?id=MP:0002944
